Organism: Caenorhabditis elegans
Source: Gene Ontology annotations
Aspect: biological process
Evidence codes: IEA electronic annotation

Genes annotated directly (1):
- nath-10 (RNA cytidine acetyltransferase): involved in, IEA

Further genes annotated to more specific terms (166):
crn-4, F13H8.2, Y32H12A.8, F54C9.9, riok-3, mrpr-1, rps-7, K05C4.5, F52C12.2, nol-10, tfbm-1, T01B7.5, rpb-12, E02H1.1, tsr-2, B0511.6, ddx-15, Y41C4A.9, sup-46, nol-14, tftc-1, popl-5, Y51H7C.7, pqe-1, rha-2,
garr-1, nol-9, rpl-35, lsm-6, F33A8.4, exos-4.1, ZK1127.5, rps-19, pinn-4, F58B3.4, F53E10.6, T02H6.1, K12H4.3, F55F8.3, K07E8.7, T26G10.1, lpd-6, eri-1, let-716, utp-14, W09C5.1, riok-2, utp-20, exos-8, rpl-37.1,
rpac-19, rpb-6, rps-21, rrsr-1, C05C8.5, ZK512.2, tag-151, rbd-1, dao-5, T22H9.1, ZC434.4, C18A3.3, Y56A3A.33, H06I04.3, rpac-40, rpl-7, popl-1, crn-3, C16C10.8, dis-3, nsun-2, rpl-37.2, lpd-7, Y75B8A.7, rpoa-1,
popl-4, C27F2.4, T10B5.3, exos-1, C04H5.1, rpl-7A, ZK795.3, wdr-12, F32D8.4, wdr-46, F57B10.8, dkc-1, F45G2.9, rps-27, nol-6, Y6B3B.9, C34E10.10, exos-3, drsh-1, riok-1, M02B7.2, metl-5, aatf-1, tftc-5, byn-1,
B0280.9, utp-11, zhit-3, Y54E10A.10, rpb-10, pro-1, T20B12.3, F10E7.5, exos-9, toe-1, Y23H5B.5, snu-13, xrn-1, lpd-2, pwp-1, ZK792.5, Y53C12B.1, C25G4.3, rpb-5, C16A3.6, T06E6.1, emg-1, F29A7.6, exos-4.2, nola-3,
eif-6, rpoa-2, rbm-34, H20J04.4, mtr-4, rpoa-12, dcaf-13, rpoa-49, rrp-1, rpb-8, bop-1, ddx-10, Y54E5B.2, crn-5, F23H11.2, C48B6.2, Y48A6B.3, exos-7, exos-2, nsun-1, fib-1, Y61A9LA.10, nobh-1, rps-13, Y44F5A.1,
dcr-1, srfb-1, F30A10.9, Y17G7B.12, R02D3.8, Y45F3A.9, Y45F10D.7, glh-4, F44G4.1, ddx-52, Y94H6A.5, rps-16, snu-66, rps-28, nol-53, nsun-5

GO term: rRNA metabolic process
The chemical reactions and pathways involving rRNA, ribosomal RNA, a structural constituent of ribosomes.
Identifier: GO:0016072
Synonyms: rRNA metabolism
Parent terms: is a RNA metabolic process
Child terms with annotated genes: rRNA processing (147); rRNA transcription (15); rRNA catabolic process (8)
